# histone H3R2 methyltransferase activity

Organism: Rattus norvegicus
Source: Gene Ontology annotations
Aspect: molecular function
Evidence codes: IBA biological aspect of ancestor; IEA electronic annotation; ISO sequence orthology; ISS sequence or structural similarity

Catalysis of the reaction: S-adenosyl-L-methionine + (histone H3)-arginine (position 2) = S-adenosyl-L-homocysteine + (histone H3)-N-methyl-arginine (position 2). This reaction is the addition of a methyl group to the arginine residue at position 2 of histone H3.

Genes annotated directly (2):
- Prmt6 (protein arginine methyltransferase 6): enables, IEA; ISO
- Carm1 (coactivator-associated arginine methyltransferase 1): enables, ISS; IBA; IEA; ISO

Identifier: GO:0070611
Synonyms: histone H3R2 arginine methyltransferase activity; histone methylase activity (H3-R2 specific); histone methyltransferase activity (H3-R2 specific); histone-arginine N-methyltransferase activity (H3-R2 specific); histone-H3R2 methyltransferase activity
Parent terms: is a protein-arginine N-methyltransferase activity; is a histone H3 methyltransferase activity
